KCNIP1 IDG ionchannel ARCHS4 coexpression
Homo sapiens, Enrichr library ARCHS4 IDG Coexp

Set type: genes whose expression correlates most with the named gene across public RNA-seq samples
Resource: http://amp.pharm.mssm.edu/archs4

Genes (299):
ABAT, AC007365.4, AC133141.1, ADGRB2, ADGRB3, ADGRG1, AGAP1, AGAP2, ANK2, ANKS1B, APBA1, APBA2, APBB1, APC, APC2, APLP1, ARHGDIG, ARHGEF4, ARHGEF9, ARNT2, ASTN1, ATCAY, ATP1B2, ATP6V0A1, ATP6V0E2,
ATP6V1G2, ATP9A, B3GAT1, B4GALNT1, B4GAT1, BAALC, BCAN, BEX1, BEX2, BEX3, BEX4, BLCAP, BMERB1, BRSK1, BSN, C14orf132, CACNA1G, CACNB3, CACNG4, CACNG7, CACNG8, CADM2, CADM4, CALM1, CAMK2N2,
CASTOR3P, CBLN4, CCDC184, CDC42P5, CDK5R1, CDK5R2, CELF3, CELF5, CELF6, CERS1, CHRNA4, CHST1, CLIP3, CNIH2, CNTN1, CORO2B, CPE, CRMP1, CRYBA2, CSPG5, CTNNA2, CTNND2, CTXN1, DCLK1, DCLK2,
DISP2, DLG2, DLGAP1, DNER, DPP6, DPYSL3, DPYSL4, DPYSL5, DUSP8, ELMOD1, ENHO, ENO2, ETFBKMT, FAM131B, FAM171A1, FAM181B, FAM219A, FAM9A, FAXC, FBLL1, FEZ1, FXYD6, GABBR1, GABBR2, GABRG2,
GALNT8, GAP43, GDAP1L1, GDF1, GDI1, GNAO1, GNAZ, GNG2, GNG3, GNG4, GPC2, GPM6B, GPRC5B, GRIA1, GRIA2, GRIA3, GRIK3, GTF2IP7, H3P36, H3P6, HNRNPABP1, HPCAL4, HRH3, HSD11B1L, HTR5A,
INA, INSYN1, IRGQ, JPH4, KCND3, KCNF1, KCNJ10, KCNQ2, KIAA1549L, KIF1A, KIF1B, KIF21A, KIF3A, KIF3C, KIF5A, KIF5C, KLC1, LHFPL4, LINGO1, LONRF2, LRCH2, LRFN5, LY6H, MAGED4B, MAP1B,
MAP2, MAP6, MAPK11, MAPK8IP1, MAPK8IP2, MAPT, MATCAP1, MED28P3, MEX3A, MIR9-1HG, MMD2, MVK, MYT1L, NACAD, NCAM1, NCAN, NDFIP1, NDN, NDRG4, NEGR1, NGRN, NLGN3, NMNAT2, NOVA1, NPAS3,
NPTXR, NRCAM, NRXN2, NSG2, NTRK2, NYAP1, OLFM1, OPCML, PALM, PCDH10, PCDH17, PCDHGC3, PCSK1N, PCSK2, PDZD4, PHYHIPL, PIN1P1, PIP4K2B, PLPPR4, PNMA1, PNMA2, PNMA8A, POU3F3, PPFIA2, PPP1R9A,
PPP2R2C, PRKCG, PRKN, PRRT2, PSD2, PTN, PTPRD, PTPRN2, PTPRR, RAB3A, RAB6B, RBFOX2, RCAN2, REEP1, REEP2, RGMA, RHBDD2, RIMS3, RND2, RP11-696L21.2, RP11-83J16.3, RP3-403A15.5, RP4-631H13.5, RRN3P3, RTN1,
RTN3, RUFY3, RUNDC3A, SAMD14, SCAMP5, SCD5, SCG2, SCG3, SCN3B, SDC3, SEC62, SEMA6D, SEPTIN3, SERINC1, SERP2, SEZ6L, SEZ6L2, SH3GL2, SHC3, SHISA7, SHROOM2, SLC1A3, SLC22A17, SLC6A1, SLIT1,
SLITRK1, SMDT1, SNAP91, SOBP, SPRY3, SRCIN1, SRPK2, SRRM3, ST8SIA2, ST8SIA5, STMN2, STMN3, STMN4, STX12, STXBP1, SV2A, SVOP, SYP, SYT11, SYT3, TCEAL2, TCEAL3, TEKT2, TERF2IP, THRA,
THRB, TM4SF4, TMEM121B, TMEM151A, TMEM178B, TMEM240, TMEM35A, TMEM59L, TMOD2, TRIB2, TRIM67, TRIM9, TSPAN7, TTC3, TUBA1A, TUBAP2, TUBB2A, TUBB2B, UCHL1, UNC13A, USP11, WDR86, ZCCHC12, ZSCAN18
